# Bell Palsy

Organism: Homo sapiens
Source: Harmonizome dataset DisGeNET Gene-Disease Associations
Set type: disease
Association: gene-disease associations curated from genetic association studies
Measurement: genetic association by data aggregation from genome-wide association and other genetic association studies

Genes (15):
ALB, BRPF1, CHD7, CRP, CSF2, CXCL13, GSTK1, HPGDS, LAMC2, SLCO6A1, SMUG1, SOST, TPO, TUBB3, TUBB6

Link: https://www.disgenet.org/browser/0/1/0/C0376175
